Compound: ICX5600088
Species: Homo sapiens
Database: Probes & Drugs

Targets (10):
- GRIA4 (glutamate ionotropic receptor AMPA type subunit 4): biochemical pActivity 5.89
- GRIN1 (glutamate ionotropic receptor NMDA type subunit 1): biochemical pActivity 6.16
- GRIK3 (glutamate ionotropic receptor kainate type subunit 3): biochemical pActivity 5.62
- GRIK2 (glutamate ionotropic receptor kainate type subunit 2): biochemical pActivity 5.62
- GRIA3 (glutamate ionotropic receptor AMPA type subunit 3): biochemical pActivity 5.89
- GRIA1 (glutamate ionotropic receptor AMPA type subunit 1): biochemical pActivity 5.89
- GRIK4 (glutamate ionotropic receptor kainate type subunit 4): biochemical pActivity 5.62
- GRIK1 (glutamate ionotropic receptor kainate type subunit 1): biochemical pActivity 5.62
- GRIA2 (glutamate ionotropic receptor AMPA type subunit 2): biochemical pActivity 5.89
- GRIK5 (glutamate ionotropic receptor kainate type subunit 5): biochemical pActivity 5.62
